PMC10061293-MOL2-17-598-s001.docx-1-NFE2L2 NFE2L2
Homo sapiens, Enrichr library Rummagene transcription factors

Study: PMC10061293
Set type: gene sets mined from supplementary tables of open-access papers
Resource: https://rummagene.com/

Genes (19):
RAD51B PIK3R1 NOTCH2 PTEN PTPRT RBM10 PTPRB NSD1 PDE4DIP PIK3CA RNF43 PREX2 PTPN13 NRAS NOTCH1 RSPO2 NTRK3 RNF213 RB1
